ABC-type polyamine transporter activity
Pseudomonas aeruginosa PAO1, Gene Ontology annotations

Catalysis of the reaction: ATP + H2O + polyamine(out) = ADP + phosphate + polyamine(in).

Identifier: GO:0015417
Parent terms: is a polyamine transmembrane transporter activity; is a ABC-type transporter activity
Child terms with annotated genes: ABC-type putrescine transporter activity (2)
Aspect: molecular function
Evidence codes: IBA biological aspect of ancestor; IEA electronic annotation

Genes annotated directly (1):
- potA2: enables, IEA; IBA

Genes annotated directly: enables, IBA (11):
PA0204 PA0205 PA0324 PA0325 PA0605 PA3252 PA3253 potB potC spuG spuH

Genes annotated directly: enables, IEA (4):
PA0206 PA0326 PA0603 spuF
